Organism: Arabidopsis thaliana
Source: Gene Ontology annotations
Aspect: molecular function
Evidence codes: IBA biological aspect of ancestor; IDA direct assay; IEA electronic annotation; IGI genetic interaction

Genes annotated directly (9):
- LIL3:1 (Chlorophyll A-B binding family protein): enables, IDA PMID:24275650; IBA
- SYP121 (syntaxin of plants 121): enables, IDA PMID:16531497
- SDH6 (succinate dehydrogenase subunit): enables, IDA PMID:28039307
- AT4G32680 (uncharacterized protein): enables, IGI with SGD:S000000885 PMID:33443185; IBA
- PGR7 (proton gradient regulation 7): enables, IDA PMID:22180625
- LIL3:2 (Chlorophyll A-B binding family protein): enables, IDA PMID:24275650; IBA
- SUN2 (SAD1/UNC-84 domain protein 2): enables, IDA PMID:22270916; IBA; IEA
- SDH7 (succinate dehydrogenase subunit): enables, IDA PMID:28039307; IBA
- SUN1 (SAD1/UNC-84 domain protein 1): enables, IDA PMID:22270916; IBA; IEA

Genes annotated directly: enables, IBA (22):
- AT5G47480 (RGPR-like protein)
- AT4G21450 (PapD-like superfamily protein)
- AT4G05060 (PapD-like superfamily protein)
- ATG2
- NPQ4 (Chlorophyll A-B binding family protein)
- AT1G51270 (vesicle-associated protein 1-4)
- SETH5 (transducin family protein / WD-40 repeat family protein)
- OHP (one helix protein)
- SEP1
- VAP27-1 (vesicle associated protein)
- PVA12 (plant VAP homolog 12)
- AT3G12345 (FKBP-type peptidyl-prolyl cis-trans isomerase)
- MAMI (membrane-associated mannitol-induced)
- AT4G00170 (Plant VAMP (vesicle-associated membrane protein) family protein)
- AT2G23830 (PapD-like superfamily protein)
- AT5G47490 (RGPR-like protein)
- ELIP1 (Chlorophyll A-B binding family protein)
- AT5G47180 (Plant VAMP (vesicle-associated membrane protein) family protein)
- VAP27-2 (vamp/synaptobrevin-associated protein 27-2)
- VPS41 (vacuolar protein sorting 41)
- OHP2 (one-helix protein 2)
- ELIP2 (Chlorophyll A-B binding family protein)

GO term: protein-membrane adaptor activity
The binding activity of a molecule that brings together a protein or a protein complex with a membrane, either via membrane lipid binding or by interacting with a membrane protein, to establish or maintain the localization of the protein, protein complex or organelle.
Identifier: GO:0043495
Synonyms: protein membrane adaptor; protein membrane adaptor activity
Parent terms: is a protein-macromolecule adaptor activity
